embryonic mesothoracic neuromere
Drosophila melanogaster, Alliance of Genome Resources curated wild-type expression

Any embryonic neuromere (FBbt:00052717) that is part of some mesothoracic segment (FBbt:00000018).

Identifier: FBbt:00001090
Parent terms: is a embryonic thoracic neuromere; is a mesothoracic neuromere; part of embryonic mesothoracic segment

Genes expressed here (1):
- Antp (Antennapedia): (embryonic stage 16, immunohistochemistry) PMID:16453732; (embryonic stage 15, immunohistochemistry) PMID:16453732; 5 more
